Transcription factor: ZNF780B (zinc finger protein 780B)
Species: Homo sapiens
Database: ChEA3 tissue library, retina
Content: genes co-expressed with the factor in samples of this tissue

Co-expressed genes (300):
BRWD1, WNK3, ZNF418, PCMTD2, ZNF880, GPM6B, ZFP14, ZNF136, ZNF540, TTBK2, DYRK1A, CADM2, ANKRD12, LRRC49, YPEL2, TRAPPC8, CHD6, ZNF543, CHD9, ZNF577, IGSF11, ZNF573, ITSN1, RNF170, ZNF91,
DLG4, RP11-849F2.7, CAMSAP1, DOP1A, CACNA1F, SV2B, ZNF772, FSD1L, TADA2A, ZNF791, SCAPER, RALGAPA1, DENND4A, KIF3A, EPB41L5, SLC12A6, WDR17, WDR47, TRPV1, ZNF432, ACSL6, ZNF253, ZNF271P, NAB1, WDR7,
TMED8, MINDY2, RSBN1L, XIAP, CCSAP, ZNF709, PRKD3, TMX4, CPE, ICA1L, MAP2, ATRX, FAM171B, ZNF544, RP1, BCLAF3, PRKACB, ABCA4, SSX2IP, LYST, AGTPBP1, UNC119, CFAP47, ZNF700, TMEM196,
PPM1E, ZNF181, ZNF844, HOOK1, AIPL1, IMPG2, KIFAP3, DPY19L2P2, KCTD7, CRX, MAP3K1, ZNF790, CADM1, ZNF14, KRABD2, SLC1A2, CCDC146, CLCN4, EML5, CNTN4, PPP3R1, USP16, RPGRIP1, ZNF536, MTMR9,
SYP, ZNF569, TIAM1, KRT222, FAM169A, HACE1, HEATR5B, NAP1L3, ADCY1, PLCXD2, AMY2B, EZH1, SLC4A10, FSTL5, BBS9, AFTPH, PPM1A, LRRC37A2, DOK6, CD47, BRD10, UNC13B, RORA, PTPN13, CEP44,
GPRASP1, TTC3P1, ZNF514, ESRRG, ZNF491, MTMR7, GPRASP3, RPS6KA6, TTC33, QRICH2, SFMBT2, ARHGAP12, KIF21A, ZNF24, ELOVL4, CPLX4, GPR160, POLI, TMEM220, AHI1, SAXO6, PDE4DIP, MPP4, TPD52, CEP192,
AGO4, LRRC39, TIGD4, THSD7B, EXOC6, TRMT9B, PROM1, TRPC1, ACBD5, BBS7, GNB1, ZNF594, DMD, UBR3, PRPH2, VPS36, FBXL17, CEP112, ANO2, FGD4, NLK, ANKRD46, GUCA1B, TXNDC16, UBL3,
MICU3, RASAL2, DENND5B, RIMS2, CDK13, SLC4A7, ELMOD1, CC2D2A, AC026348.1, MARCHF1, FAM161A, SNRK, AF165138.7, PPFIA2, NR2E3, GUCY2F, OLFM3, ARHGEF9, TMEM215, KIF1B, ZNF841, SENP6, BTBD3, LRIT3, C1QTNF3,
KCNV2, ZBTB34, RAD54B, ZNF578, RUFY3, PCDH15, DISC1, RD3L, ZNF625, RIC8B, PNMA8A, ZNF254, TJP2, FRMPD1, CPEB3, CASP8AP2, PHLPP2, TENM1, PPM1B, TLCD5, NFATC3, DNM3, NDRG3, ZNF30, TMEM237,
KDM5B, DNAAF11, GABRB3, CNNM4, CECR2, PLEKHM3, ABHD17B, MYO9A, WBP2NL, ABCA10, USH2A, TMEM67, PDE6A, LHFPL3, LRRC8B, GUCY2D, RHOT1, ARFGEF1, SPON1, DIP2A, FSBP, CHN2, DZIP3, MAP7, PLCH2,
SLC9A6, NLGN4X, HERC1, PAK3, GKAP1, MSI2, MINAR1, MFSD11, ZNF808, CSPP1, RBP3, MORC3, ZNF564, CCDC66, AKAP9, AGGF1, ZBTB46, AC025335.1, LNP1, PARGP1, ELF2, URI1, PGGT1B, DNAJB14, HECTD1,
IMPG1, PEX1, AC074141.3, MOSMO, ZNF568, MYNN, CNKSR2, GRIA3, TMOD2, ARL13B, SYDE2, JAK2, ZNF417, RP11-726G1.1, PPP1R16B, TMCC1, PPP2R2B, ZNF264, TUB, BRWD3, BTBD8, EML6, KAT2B, ZIM2, PTPRT
